Organism: Homo sapiens
Source: Enrichr library BioPlex 2017
Set type: proteins that physically interact with the named protein or belong to its complex
Resource: http://bioplex.hms.harvard.edu/

Genes (15):
- APLNR (apelin receptor)
- BPNT1 (3'(2'), 5'-bisphosphate nucleotidase 1)
- CD79A (CD79a molecule)
- GLMP (glycosylated lysosomal membrane protein)
- HSPD1 (heat shock protein family D (Hsp60) member 1)
- IMPDH1 (inosine monophosphate dehydrogenase 1)
- LAMP2 (lysosome associated membrane protein 2)
- MGAT5B (alpha-1,6-mannosylglycoprotein 6-beta-N-acetylglucosaminyltransferase B)
- PDCD1 (programmed cell death 1)
- PRIMPOL (primase and DNA directed polymerase)
- SELENOO (selenoprotein O)
- SLC2A12 (solute carrier family 2 member 12)
- TOR1AIP2 (torsin 1A interacting protein 2)
- VSIG4 (V-set and immunoglobulin domain containing 4)
- YBEY (ybeY metalloendoribonuclease)

Gene list: C4orf29
